MP_ABNORMAL_STRIAL_MARGINAL_CELL_MORPHOLOGY
Mus musculus, MSigDB 2026.2.Mm, Mammalian Phenotype Ontology

any structural anomaly in the polarized columnar cells of epithelial origin which cover the lateral surface of the cochlear duct, secrete potassium ions and form a continuous sheet in contact with the endolymph; marginal cells form extensive interdigitations with the basal and intermediate cells in the normal adult stria

Exact source: MP:0004366

Members (9):
- Col4a3 (collagen, type IV, alpha 3)
- Kit (Kit proto-oncogene receptor tyrosine kinase)
- Ndp (Norrie disease (pseudoglioma) (human))
- Lrp2 (low density lipoprotein receptor-related protein 2)
- Slc26a4 (solute carrier family 26, member 4)
- Tbx1 (T-box 1)
- S1pr2 (sphingosine-1-phosphate receptor 2)
- Scarb2 (scavenger receptor class B, member 2)
- Slc12a2 (solute carrier family 12, member 2)
